LIMCH1 (Homo sapiens): relations recorded in curated interaction databases

LIMCH1 interacts with ABRA (BioGRID) [PMID 33961781]; ACTB (IntAct/BioGRID) [PMID 26496610, 34079125]; AHCY (IntAct) [PMID 28877994]; ANLN (IntAct/BioGRID) [PMID 26496610]; APEX1 (BioGRID) [PMID 28986522]; APP (BioGRID) [PMID 21832049]; AR (BioGRID) [PMID 32814769]; ARHGAP35 (BioGRID) [PMID 35831314]; BAP1 (BioGRID) [PMID 35446349]; BIRC8 (BioGRID) [PMID 33961781]; BMI1 (IntAct) [PMID 34316702]; BTF3 (BioGRID) [PMID 33961781]; CAPZA1 (BioGRID) [PMID 35831314]; CAPZA2 (IntAct/BioGRID) [PMID 26496610]; CCND1 (BioGRID) [PMID 21654808]; CDH1 (BioGRID) [PMID 25468996]; CDK2 (IntAct/BioGRID) [PMID 26496610]; CEP120 (IntAct/BioGRID) [PMID 26638075]; CFTR (IntAct/BioGRID) [PMID 26618866, 29924966]; CTBP1 (IntAct) [PMID 31041561]; CTNNB1 (BioGRID) [PMID 27684187]; CTTN (IntAct) [PMID 28877994]; CUTC (BioGRID) [PMID 22863883]; DDX39A (BioGRID) [PMID 32393512]; DIABLO (BioGRID) [PMID 22863883].
LIMCH1 interacts with DYRK1A (BioGRID) [PMID 30979931]; ELAVL1 (BioGRID) [PMID 19322201]; ESR1 (IntAct/BioGRID) [PMID 31527615]; EZR (IntAct/BioGRID) [PMID 29568061, 34079125]; FGD5 (BioGRID) [PMID 33762435]; FRMPD2 (BioGRID) [PMID 33961781]; GABPA (BioGRID) [PMID 22863883]; GBF1 (BioGRID) [PMID 31519766]; GNB4 (BioGRID) [PMID 26186194]; HDAC6 (BioGRID) [PMID 35676659]; HDLBP (BioGRID) [PMID 36244648]; HNRNPL (BioGRID) [PMID 28611215]; HUWE1 (BioGRID) [PMID 22939629, 31279706]; IFNG (BioGRID) [PMID 33961781]; IQGAP1 (IntAct/BioGRID) [PMID 26496610]; ISG15 (BioGRID) [PMID 33024031]; KLHL15 (IntAct/BioGRID) [PMID 26186194, 28514442, 33961781]; KPNA1 (BioGRID) [PMID 22863883]; LRIG1 (IntAct) [PMID 30429017]; LRIG3 (IntAct/BioGRID) [PMID 30429017]; MAB21L2 (IntAct/BioGRID) [PMID 30833792]; MAGEE1 (BioGRID) [PMID 33961781]; MAGT1 (IntAct/BioGRID) [PMID 30021884]; MAP3K6 (BioGRID) [PMID 33961781]; MAPRE1 (IntAct) [PMID 26496610].
LIMCH1 interacts with MYC (BioGRID) [PMID 35013218]; MYH9 (IntAct/BioGRID) [PMID 26496610]; MYO18A (IntAct/BioGRID) [PMID 26496610]; MYO19 (IntAct/BioGRID) [PMID 26496610]; NAA40 (BioGRID) [PMID 33961781]; NAGK (BioGRID) [PMID 26186194]; NAPA (IntAct) [PMID 28877994]; NAPG (IntAct) [PMID 28877994]; NPM1 (BioGRID) [PMID 22863883]; NTRK1 (BioGRID) [PMID 25921289]; ODF2 (IntAct/BioGRID) [PMID 26638075]; OTUB1 (BioGRID) [PMID 35831314]; OTUD6B (IntAct/BioGRID) [PMID 26186194, 28514442, 33961781]; PEX14 (BioGRID) [PMID 34079125]; PFN1 (BioGRID) [PMID 34079125]; PHGDH (IntAct) [PMID 28877994]; PHLPP1 (BioGRID) [PMID 33397691]; PINK1 (BioGRID) [PMID 31300519]; PLEKHA7 (IntAct) [PMID 28877994]; PPP1CB (IntAct/BioGRID) [PMID 26496610]; RAF1 (BioGRID) [PMID 36244648]; RARA (BioGRID) [PMID 22863883]; RFC2 (BioGRID) [PMID 26186194]; RPA1 (BioGRID) [PMID 24332808]; RPA2 (BioGRID) [PMID 24332808].
LIMCH1 interacts with RPA3 (BioGRID) [PMID 24332808]; RPN1 (IntAct) [PMID 28877994]; RPRD1B (IntAct) [PMID 28877994]; RPSA (IntAct) [PMID 28877994]; RRBP1 (IntAct) [PMID 28877994]; RSPRY1 (IntAct) [PMID 28877994]; SAFB (IntAct) [PMID 28877994]; SAMD4A (IntAct/BioGRID) [PMID 30833792]; SDC4 (IntAct) [PMID 28877994]; SEC13 (IntAct) [PMID 28877994]; SEC23A (IntAct) [PMID 28877994]; SEC23B (IntAct) [PMID 28877994]; SEC24C (IntAct) [PMID 28877994]; SEH1L (IntAct) [PMID 28877994]; SEMA7A (IntAct) [PMID 28877994]; SEPHS1 (IntAct) [PMID 28877994]; SEPTIN2 (IntAct) [PMID 28877994]; SEPTIN7 (IntAct) [PMID 28877994]; SERPINH1 (IntAct) [PMID 28877994]; SET (IntAct) [PMID 28877994]; SETD1A (IntAct) [PMID 28877994]; SF1 (IntAct) [PMID 28877994]; SFPQ (IntAct) [PMID 28877994]; SGF29 (IntAct) [PMID 28877994]; SGTA (IntAct) [PMID 28877994].
LIMCH1 interacts with SH3GL1 (IntAct) [PMID 28877994]; SH3KBP1 (IntAct/BioGRID) [PMID 19531213, 28877994]; SHKBP1 (IntAct) [PMID 28877994]; SIPA1L3 (IntAct) [PMID 28877994]; SLBP (IntAct) [PMID 28877994]; SLC43A3 (BioGRID) [PMID 33961781]; SMN1 (IntAct) [PMID 28877994]; SMN2 (IntAct) [PMID 28877994]; SMTN (IntAct) [PMID 28877994]; SNRNP70 (IntAct) [PMID 28877994]; SNW1 (IntAct) [PMID 28877994]; SNX9 (IntAct) [PMID 28877994]; SORBS1 (IntAct) [PMID 28877994]; SORBS2 (IntAct) [PMID 28877994]; SPINT1 (IntAct) [PMID 28877994]; SPTAN1 (IntAct) [PMID 28877994]; SPTBN1 (IntAct) [PMID 28877994]; SQSTM1 (IntAct) [PMID 28877994]; SRC (IntAct) [PMID 28877994]; SRRM2 (IntAct) [PMID 28877994]; SRRT (IntAct) [PMID 28877994]; SSR1 (IntAct) [PMID 28877994]; STK38L (BioGRID) [PMID 33961781]; STOML2 (IntAct) [PMID 28877994]; STON2 (IntAct) [PMID 28877994].
LIMCH1 interacts with SYTL5 (BioGRID) [PMID 33961781]; TFCP2 (IntAct) [PMID 20195357]; TJP2 (BioGRID) [PMID 34079125]; TNF (BioGRID) [PMID 27545878]; TNNI2 (BioGRID) [PMID 33961781]; TRIM25 (BioGRID) [PMID 29117863]; TRMT61A (BioGRID) [PMID 22863883]; UNK (BioGRID) [PMID 25737280]; VASP (BioGRID) [PMID 34079125]; VIRMA (BioGRID) [PMID 29507755]; VPS35L (BioGRID) [PMID 35831314]; XPO1 (BioGRID) [PMID 26673895]; YES1 (BioGRID) [PMID 26186194]; YWHAH (IntAct/BioGRID) [PMID 36931259]; ZBTB18 (IntAct) [PMID 35800763]; ZYX (BioGRID) [PMID 34079125].